RPS6KA2 (ribosomal protein S6 kinase A2)
Homo sapiens, KEA3, PhosphoSitePlus 2021 library

Content: substrates from PhosphoSitePlus

Substrates (2):
- RPS6KA2 (ribosomal protein S6 kinase A2)
- CREB1 (cAMP responsive element binding protein 1)
